# NCOR1 (nuclear receptor corepressor 1) (part 1 of 4)

Organism: Homo sapiens
Source: TFLink, small- and large-scale evidence

Targets (13212):
ZNF546, WNT10A, EIF2B2, CTSC, PPP1R21, AK4, VPS25, STEAP3, LPIN1, DHPS, ZNF554, BRD1, RAB11A, ARHGAP12, ZNF329, PGP, RABL2B, FCHSD1, C19orf73, MCOLN3, BCL9, ARID3B, SLC25A16, HOXA1, KNDC1,
ZNF227, PDE8A, TEX35, TBC1D30, EGLN1, FAM13A, ZNF398, CFAP70, STIM2, CCM2, RGMA, SPATA7, SPATA13, FUCA2, RFC1, CHORDC1, C1orf210, PTPRF, PMPCB, SF3B2, VGF, PARP12, ZNF445, CNKSR1, INF2,
BCS1L, WFDC8, PALM3, ASB6, PHACTR3, TXNDC2, SNAPC5, HNRNPA3, TM9SF3, RHOV, LMNB2, TPM2, SCO2, BRF1, ZNF571, SLC27A5, GNL1, TERF1, ZNF862, EPC2, DR1, ACAP1, USP47, SUGP2, FANCD2,
NXPH3, CREB3L2, STK39, TTBK2, ARMCX3, GRAMD1C, PCNT, CAPN15, EPHA2, ALDOC, CCT3, SFXN2, ACBD5, MTHFD1, SUSD6, DIDO1, RUFY2, ZNF19, FDX2, EXOSC4, R3HDM1, GPR78, P3H2, MON2, NBL1,
C1orf50, GTPBP6, ZFHX3, RPL36AL, PRDM10, AVIL, PAX8, ASPHD1, MLX, PTPN14, ZNF566, SPMIP5, SLC28A1, ZNF184, HNRNPC, UBE2K, DAPK1, AGO1, ATP5ME, MTFR1L, CCNF, EMC10, RNPEP, FBXO30, GOLM2,
EDRF1, TMPRSS11F, AKR7A2, MBNL1, IGLV3-19, SAMHD1, LZIC, LAMA5, NMD3, FCER2, BCCIP, STX8, SORD, RIN1, CHKA, SETD9, MAPK6, LSM11, CDK6, ACTR3B, HELZ2, LENG8, AZIN1, CFAP73, SOX7,
WDR5, SLC25A45, PARG, SRP72, ZCCHC8, NUS1, GTF3C4, CCNB2, XRN2, CCDC71, SMAD3, IYD, SLC25A11, TP53I11, SLC49A3, TMEM156, CHKB-CPT1B, CIT, AGT, PNPLA6, TCF7L1, SNRPD3, TESK2, TRNAU1AP, CCDC77,
IQSEC1, C3orf18, KMT5C, HOXA7, RPL27A, NUCB2, MORF4L2, PML, PLK3, XBP1, DHRS4L2, KIF9, PLA2G4A, PABPC4, ATOSA, ITPR1, TAF1, SRSF9, CSNK1E, ID1, FOXJ3, KRTAP12-1, COPB2, TTC21B, MMD,
UPF1, EXT2, SESN1, IGFL4, KAZN, GOPC, COPA, UBA2, ST3GAL1, DDX19B, SETD3, HIRIP3, PADI6, ACTR1B, E2F8, ENKUR, ZGPAT, MX2, PREX2, FAT2, GREM2, WIZ, DNAH1, SUB1, GNAS,
TCHP, LACTBL1, USP39, MAP2K3, TMEM217, MRPS17, STARD3, ZSCAN22, DPY19L2, AGBL5, IRF7, MT-ND4, H2BC26, ELL, CHST11, KIAA0408, PUM1, ZNF34, HRG, CD8A, LRRC71, EIF3I, MLST8, NBPF3, HOXB2,
APOL4, COL17A1, LSR, PITX2, RPS17, CKS1B, SLF1, KATNBL1, TCEA2, RNF157, ATP6V0B, DHX34, NOP56, LOC101059915, TUBB2B, ARIH1, RPLP2, CNEP1R1, AUNIP, CABP4, CABCOCO1, SPACA9, MYG1, ZFAND1, EVL,
PLEKHG4, ARL6, ITPRIP, ATXN7, HOOK1, HYCC1, RAB30, ZNF799, MAGI3, KANSL2, CDC37, ADRA1D, PHF12, WDR75, CAND1, LARP1, RHOF, SMC6, ZNF483, UAP1L1, STK4, S100A1, ABLIM3, SYP, CATSPERE,
RIF1, TDP1, ELF2, PFAS, CFAP68, TENM3, FETUB, HSPA5, MT-ND5, ARHGEF19, SART3, RNF181, ZNF317, CROCC2, RPS27A, PFKL, JADE3, LFNG, PRPF6, HSPBAP1, TOP6BL, MTREX, STX6, PLD1, YAF2,
WEE1, IGF2BP3, OSR1, TRAF5, TOMM34, RWDD2A, PSMC6, CCDC174, PTPN4, SASS6, ERP29, RAB3B, ATP1A3, EEF1G, HLX, ROMO1, CEMP1, SLC16A11, UNC93B1, CPTP, LPIN2, KSR1, MCTP1, GNB1, CCL27,
GMNC, MCM3, FASTK, IL16, BDKRB2, MAP3K5, C15orf61, CHFR, PLCD4, RNF214, TIMM22, BRI3, PKN2, TSPAN7, SPATS2L, SYNGR4, FAM24B, HACE1, DPAGT1, CPSF1, TNS4, ACTN2, PRR3, RSF1, RNF38,
ABCC5, CKAP4, MBNL3, MAPRE3, FARP2, DSCR8, GAPVD1, FBXO28, NUDT8, UBQLN2, GJA9, APOA5, PROM2, PILRA, PHF8, ATF5, SMURF2, HBS1L, FBXO16, GOLM1, FAM81A, GPR3, ARL2BP, TEX30, AK7,
SLC12A6, ABHD14A-ACY1, SLC3A2, MOSMO, COQ2, ZMYM6, PCK2, TAF5, EME1, NTN4, RPL7A, BORCS7-ASMT, IFIT1, AURKA, NR2F1, NEU3, IL17RD, DOCK1, RASAL2, SMNDC1, PJVK, ENO1, RPL38, CFAP300, SP140L,
STAG2, TANK, IL10RB, GDE1, MYBPH, NIBAN3, NEURL2, PRSS58, RHOG, SS18, LARGE2, NAP1L5, ARL2-SNX15, DOLK, TNPO3, TP53I13, POGK, KCNMB3, HIC1, BCL6, MYD88, CRPPA, SLC75A1, WDR59, SPAG16,
NRIP1, IGSF8, RRAD, TRIM39, TMEM185A, IL1B, MAP3K12, C1QTNF1, CCDC88C, SSH2, MST1, B3GLCT, PGAP4, ADCY4, CYP2J2, SYMPK, FRMD6, ACSF2, TXNRD2, HNRNPUL2, SLC5A3, GAR1, DNAH17, CIZ1, ZNF444,
NEFM, GID8, FBXO4, KDM4D, SLC25A19, ZFYVE27, TNFRSF9, CWC25, PACSIN3, APOM, ETS1, VHL, MACO1, COL4A2, TSPAN2, EOLA1, CCNG1, CYTL1, C2CD4A, STN1, RNF2, ADA2, RUSC1, KRTDAP, ABCA2,
LARP4, SIAE, S100A4, ZFYVE19, ACYP2, SPNS2, TCF7L2, URI1, TFB1M, NECTIN3, OTUD3, BBOF1, CLSPN, MRPL43, HLA-DPB1, ZSCAN12, NME3, LIPT1, DLG5, UBE2G1, GCSH, ITGA5, GLIPR1L2, DNAH5, PHKB,
UNC5B, PRDX2, PNMA8A, SCGB1D2, TICAM1, SLC25A3, BROX, CDC42EP4, MOB1B, PLEKHM2, TMEM14C, ARPP19, HYKK, CRHBP, OPRL1, CYP17A1, BLOC1S5-TXNDC5, SAXO2, KPNA2, HERC2, TM7SF3, ANO7, PI4K2A, QRSL1, KIN,
ZNF491, DOCK6, DMAC2L, ZNF500, HS3ST5, CD81, DUSP9, FH, SEPTIN10, SNU13, CSTB, SELENOS, PELO, LCAT, EHD2, RP1, SPON2, ZNF182, TMEM183A, ZNF599, RGS9BP, GK5, BRWD1, TMEM126B, GPN2,
SH3RF3, RGL1, CYP4F22, AGAP6, ERG28, GHRL, CERS3, AIDA, SPAST, FANCB, NOD1, STK31, FAM161B, ADCY1, TBXT, SCIN, NUTM1, HSD17B14, LRRC63, PPT2, SGTB, ZDHHC6, ZNF784, PXDN, BRME1,
MYH9, PDS5B, CDC7, NINJ2, KPNB1, SPSB3, EIF3B, SNAI2, PDRG1, NCLN, PTP4A1, LRRC34, NOA1, COL6A6, TIMM10, BAIAP3, CLP1, INSYN1, CHKB, OSBPL5, DEF8, ZSWIM4, PSMB1, WDR19, EPB41L5,
ARHGEF12, CLDN6, HOXC5, PDSS2, PLEKHM1, RBSN, TFG, PLCB1, VPS37B, USP24, ATOH8, CCDC6, ZBTB24, LRRC36, CEMIP2, ANXA8L1, FAM185A, MTRNR2L8, FLVCR1, MPHOSPH9, CDCA4, PAFAH2, CEP68, SLC25A46, ZDHHC12,
RPL35A, AP2A2, TIGD5, MRPL58, TNNC2, TRPM3, SLC6A20, PPFIBP2, PRICKLE1, RB1, DOCK9, ZBTB49, UQCRC2, SMURF1, SEMA4C, MXRA8, RAI14, SNUPN, DRD1, IFI27, ERVK3-1, RWDD1, MRPS35, PRICKLE3, PSME1,
RAC1, IFI44L, BRSK1, EXOC6, PAIP2, NGEF, BIRC6, FBXO11, HOMER2, PRRC2B, GATD1, ZNF625-ZNF20, FAM228A, CRTC2, GNAQ, TTK, PRXL2B, FAM135A, BCAT1, ISL1, UFC1, CLASP2, ADH5, ANKRD12, HAUS8,
TMEM201, ANKRD44, LGALS1, WDR62, ARMC6, TMED8, RNF187, SEC14L2, ILRUN, CFAP20, LYSMD1, NOL3, GPR108, USP51, RBBP8NL, ZNF350, SGK2, PTPN13, EWSR1, LAMTOR4, DPM2, LILRB4, ATP2B1, TCF4, APOLD1,
ITGB1, TMEM52, SIL1, FKBP15, FAIM2, HS3ST1, EIF4G2, SOBP, IL9R, SLCO2B1, CMPK1, DRG2, KIF3B, BACE1, SLK, PIGG, TTBK1, DUSP22, RIPK4, NKAIN1, RRP12, ZNF592, SLC38A9, LRP3, DNA2,
ELP1, IL19, FZD5, FOLR1, MYO5B, MCM8, LRP8, ADGRL1, FXR2, ALG3, ITGB7, PPP6R3, PIK3R3, TOP1, QNG1, PRKAB2, SERINC2, TMEM50B, TREX2, EXOC3, CCDC91, SMARCD1, ANO3, MT-ATP6, ZNF23,
FAM131A, CPAMD8, CATSPERD, SLC16A3, SNX2, DICER1, COG3, ELK1, CDCA5, BCL2L11, TRAK1, GRAMD1B, SLC35G2, TOB2, SP9, BPIFB4, PERP, PUS10, DOCK7, CCDC158, ETFB, KDM4A, ZNF865, CASP7, NEO1,
RBBP9, TRMT61B, FUBP3, DIS3, PRKN, USF2, EFCAB5, ZNF205, DCAF1, NAA40, ARHGAP9, OSCP1, MZB1, ZCCHC14, OIP5, SMIM7, SEMA5B, CLN8, TK1, WDPCP, NME7, NABP2, KARS1, ACP6, PLEKHG2,
FBXO22, LRATD1, SAMD5, SEMA3A, STRADA, HSP90AA1, MPP1, PPAT, ATP13A4, HECTD2, MGAT2, MTSS1, PATZ1, PPM1F, PBOV1, BTN3A1, SLC4A4, PNRC1, IKBKE, ARRDC4, GNL3L, KCTD11, IL10, HCFC1, MRI1,
TRMT2B, PRSS8, NOC3L, TMEM161B, YKT6, FAM107B, RARS1, SYAP1, CCDC32, FERRY3, LTBP1, PRMT2, PUF60, BTRC, RPP38, VILL, HMG20A, TXLNA, PEX1, EXD3, ABCA9, RHBDD3, CCDC85C, FOXP1, ASXL1,
TTC1, TDRD3, PWP1, DNAJB12, TMEM192, EPB41L2, SDF2, ANKS3, ARFGAP3, ZNF324B, RTN1, TMEM62, ST20, FAM219B, DIP2C, RAB5B, KLRC2, PTGFRN, RASL11B, DNAAF11, DOCK10, TEX261, NXPE1, KLK3, SGIP1,
KCNK1, C8orf44, SNX1, TRIO, IBTK, PKM, ZMYM2, GCNT1, MYO7B, NADK, MARVELD2, TMEM238, GNGT1, GARRE1, CCDC9, CIAO2A, CCDC124, PLAAT1, PAK2, USP48, CLEC11A, FKTN, CCL24, UQCRC1, SF3A3,
CIB2, KLHL9, PCDHB4, POLM, PLD6, TMEM70, NME4, ACAA2, GALE, PSMD3, NCR1, PHYHIPL, FCRLA, PHF21B, H2AX, CD300A, INPP5K, ARID4A, FOXS1, CD36, CYP1B1, PIK3IP1, THEMIS2, PLA2G4D, GRK3,
DGKE, TP53I3, KLK1, NUDT13, C3orf52, EML6, WBP2, TGIF1, UBAP2, RNASE2, SPRED1, TCEA3, KLF6, TRAM2, MOV10, SACK1F, ANAPC1, ZNF177, TPRA1, KDM1A, EPN3, RNF168, QTGAL, TAF4, RFC4,
DDX3X, BCL7B, CELF6, GLI2, UBE2B, GMNN, MRPL15, MTERF2, SFSWAP, C2CD2L, UCK2, ZNF385A, PGS1, METTL27, PRUNE2, ALDH1A1, RABEP2, SIAH2, PDF, BUB1, DALRD3, EHMT1, CPB1, TAS1R1, CDKN3,
RTF2, TSPAN15, ECH1, ACOX3, TAF15, ASXL3, PCDH1, ERV3-1, LHFPL6, ERCC6L2, ATP2A2, CDK17, MTTP, RAG1, RRP1B, HINFP, BAG5, BZW1, PHF13, SLC4A8, AKAP6, LHPP, AIMP1, DHX38, HNRNPDL,
FAM181B, C17orf100, UBA6, GAL, UBAC2, TIGD1, SPEN, TRIM59, ZNF572, SLC41A2, FLYWCH1, CARM1, KCTD8, CCNC, GFI1B, TUBE1, DOCK11, NUDT9, ADD2, POLE4, TBC1D25, NUP50, MAP1LC3B, KLHDC8B, FMO5,
MUC5B, LARP6, RPGRIP1L, VAMP3, NIPA1, CC2D2A, DNAJC4, GPALPP1, ZNF7, DACT3, AGBL2, LRRC58, SMCO1, PRR34, ASL, MATCAP2, EFEMP2, GBF1, ITGB1BP1, ZNF583, TLN1, ACADM, PALS1, NUP205, TAF13,
PSCA, TRAC, ARL6IP1, ITCH, EDNRB, WARS2, RBPJ, FADS3, CD79B, ZNF236, ARL1, HOMER3, SPTBN1, PCSK2, RPS10-NUDT3, CSRNP3, SLIRP, CFAP210, GTF2H1, CCR4, PPIE, NARS2, KAT6B, KIF20A, ZNF703,
CBL, SYNJ1, IGLV3-22, NDUFB5, PRSS53, ADGRF3, SMAD1, AGK, BRD4, PYGL, RCN2, FKBP14, CFB, PCDH9, FCHSD2, USP25, ZNF519, HDAC5, FAM241B, ACTR8, POU2F3, ARAP3, FASTKD4, KRTAP5-5, TMEM47,
LGALS3BP, PSMC2, RNF34, CDK2AP1, TAF4B, CFTR, HAVCR2, SEC61G, ZSCAN25, EGR1, LRP10, AGO4, VPS13C, WASHC2A, CENPT, SLC37A1, GIMAP1, KYAT3, ARLN, GCLC, DDI2, BTN2A1, SLC38A11, NAGA, SETMAR,
TRIP6, DLX3, TRBV6-4, TMPPE, DTWD1, PREP, HOXB4, TRAPPC2, FHIP1B, SEC24C, RTL10, NUDCD1, HRH1, ITIH4, PSMC3IP, APOC1, RER1, SCN8A, BANF1, DNMBP, GZF1, SS18L2, FAM78A, ARPC1B, SLC38A4,
S100A6, MS4A4A, UBXN2A, FGF12, BABAM1, CPNE3, PPP2R2A, EIF1B, PAMR1, AIF1L, PPP1R12B, ZNF547, PIP, SMARCA2, ZNRD2, CAVIN2, UBALD1, ANKS6, NFASC, LEO1, SMOX, MT1E, NRARP, ZG16B, ANKRD22,
QSOX1, ZNF318, TRIP10, ESAM, HADHA, MDM2, GPC5, ATP5F1D, MBOAT1, PCDHGC5, PHACTR4, PALD1, EXOSC6, INTS7, AAGAB, TYMP, ESCO1, MS4A7, STX18, RGS10, CYP3A4, MEP1A, NDUFA6, JMY, IMMT,
SNAPC3, TRAV9-1, GPATCH11, C4orf33, IARS2, DRC3, RPS20, ARFRP1, WDR83OS, IFT54, MYPN, FBXO48, CUL3, NOL4L, HTR6, NCBP2AS2, CDC42SE1, HNRNPUL2-BSCL2, FZD9, LPAR2, HLF, RREB1, TRAV5, NFIA, TBC1D5,
CALML4, MICU3, CHAC1, ERN2, GALNTL6, CENPI, ANKRD20A8P, ARF1, INO80B, TTPAL, THAP10, SNAPC2, CFAP298-TCP10L, ADGRD1, STK40, SPI1, MAP7D3, LRRC31, SYTL5, LYPD4, DHX30, COX7A2, GPR4, AP1M1, GAS2L3,
ZSWIM2, ISOC2, TF, TEX9, KCTD18, OSBP2, DCAKD, ZNF48, CSMD1, ADAM12, VSNL1, KIF18B, PRDM11, ARPC2, C1GALT1C1, KCNMA1, KCNH8, KIFC3, EXOSC9, DTL, PIM3, ADAP2, RMND5A, XAF1, EAF1,
CACUL1, VSIR, N4BP2, SPECC1L, PCSK6, PCYOX1, SWT1, H2AZ1, TGFB2, SMCHD1, CD72, CABLES1, ACOT2, XKR5, CHRNA9, IFT140, NEBL, SLC25A53, CHRM3, RBM24, GMEB2, TENT5A, SHC1, ATP5MJ, TFPI,
NUP133, DOP1B, ZBTB14, LMNTD1, PELI1, OR10T2, ZNF316, MS4A3, KCNMB4, NOL7, CRNKL1, C9, C22orf46P, POR, H2BC9, DET1, GOT2, GIT2, RYR2, PSMC1, NT5DC1, SLC16A5, ZFYVE9, ATE1, DPH5,
H2BC12, MTMR12, IL2RG, ESCO2, XYLT1, TMEM165, ANLN, NRAP, ERGIC3, XRCC2, BPHL, EIF6, ZC3HC1, NPRL2, PPP1R14B, FMR1, NFXL1, CBX3, MRPS7, TMEM91, PWWP2A, KLC4, DIAPH1, TMC8, LAMC1,
GADD45G, C13orf46, RBM48, CNPPD1, BIK, HYPK, PNKD, NHEJ1, SET, ASXL2, PLA2G12B, SOCS4, KDM2B, ALDOA, MILR1, SBDS, BAIAP2L1, PVR, LYVE1, ZBTB47, ILF3, NSUN6, SMARCAD1, SUCO, TGIF2-RAB5IF,
HSD11B2, SELENOH, PTGDR2, OR8K1, CRY1, CXCL3, FAM91A1, SLCO3A1, BCAS1, ASAH1, MPHOSPH6, LHFPL1, SOCS1, TCF12, S100A10, SEC24D, SYNGR2, LYPD5, UPK1B, ZNF653, INVS, SLC29A1, IFRD2, SNX22, PIAS4,
PITHD1, KHDRBS3, SRRM1, RAB6A, TEX22, SLC6A1, APEX2, NDUFB8, ZNF785, RNF224, RERG, ISOC1, KIF3A, EPOR, KIF12, LMO7, SLC30A10, HIPK2, ANP32E, NAE1, ITGA2B, NUDT17, STK26, SLC22A4, PDK4,
CAPN2, TMEM14B, UGT2B15, SENP1, GRINA, PRRC2C, PPDPF, TXK, SUSD1, ARSG, RXYLT1, CDC73, HTR2A, PHGR1, TCHH, UNC13D, SPSB1, MIS12, PGM3, ARF5, ACVR2B, EFCAB7, GCC1, SUMO4, ZWINT,
ZNF84, SYS1, STK11, ATP8B2, GPCPD1, CCDC7, ZNHIT6, ZNF250, FBXO25, DHX40, PCGF6, DRC7, ODF2L, MT-ND3, PALM, EML5, INPP5B, PSMA2, SERPINB1, ADGRG6, RAB22A, GTF2E1, SATB2, MUL1, LRRC4,
CD53, ACAD11, POLG2, CALN1, RAPGEFL1, RNF220, RGL4, UBXN7, ZC2HC1C, MEA1, PRP4K, RGS17, TSPO, JMJD1C, CDC6, ATP6V1C2, ZGLP1, PTGES3L, DRC9, CHMP6, GTPBP1, ZNF384, FAM222B, HSPE1-MOB4, NPC2,
FRMD8, ZNF518B, SCLT1, NEIL2, SMC1A, TIGAR, CDC5L, GLT8D1, AP1S2, TMEM39B, HLA-F, EMC4, TGFBR3, PTCH2, ZNF285, SLC10A7, GAB3, FSBP, SLC4A1AP, DAB2, TOPBP1, ETF1, NCKIPSD, HDAC11, FABP3,
CELF3, MTHFD2L, INSYN2A, DYRK4, NRDC, POU4F1, PPWD1, PIM1, IL1R1, DYNC1LI2, WBP11, APLP1, DNMT3A, URM1, MNX1, WHAMM, KRTAP5-7, DESI2, GLB1, SPHK1, GPSM2, NAGK, FAM89B, C14orf119, ERCC1,
COPS9, TRIM44, LDLRAD4, AAAS, ODF2, TIMM17B, TTC39C, SRP9, MPPED2, PTRHD1, H2BC5, MBD5, TAF9B, ZNF615, ZNF761, CROCC, EIF4E2, FBLN2, PEX39, RANGAP1, OGFOD3, LYRM9, FLYWCH2, GRB2, SERGEF,
TRMT1, ARNT, RPUSD4, ZNF627, DCAF5, MRPL48, APTX, LOXHD1, PABIR1, RPL21, SSC5D, CPA5, FAM133A, TGOLN2, FAM177A1, LPAR3, IFI27L1, MINDY4B, TSHZ1, SURF2, IRF2BP1, DNAJB5, TBC1D2, SOD2, CSF3R,
C22orf23, NGLY1, PKN3, ADAM10, DDIT3, DMPK, OXSR1, CAP1, ADPGK, KCTD9, PRR5L, DIPK1A, DBF4B, GPRIN1, ZDHHC5, TICRR, CYP2W1, HEXA, ZNF266, COL8A2, AMBP, MRPL33, P4HB, CCN1, LSS,
MATN3, ABAT, FAM110D, TMT1B, SMPD2, NLRP14, PDIA6, QTMAN, CAMKK1, ZMYM5, ABHD14B, METTL16, DENND4A, ZRSR2, PATL1, TOMM5, ELK4, SEC14L5, MAMDC4, SLC35E2B, COG6, LY6H, ADCY6, STX3, RFX3,
TYSND1, MAP3K11, SAMD3, RRP36, DCUN1D1, BRD3, ZIC5, MSANTD1, PTPN23, PTH1R, NANS, ANKZF1, CFAP36, SCAND1, SKAP2, EMC8, PSMB4, ARL4C, PPARA, SBF2, RALGPS2, ZNF207, ANAPC16, AGPAT2, TFAP2A,
TAF6L, PREPL, PGGT1B, GID4, ETFBKMT, MNT, WARS1, PANK3, CD180, E4F1, AFG3L2, CXorf38, CPNE2, CNST, ELP5, RBM28, BRAF, FAT1, NLGN2, RILP, CYP4V2, NR3C2, PPP2CA, EFCAB13, TM7SF2,
ARL5A, PDZRN3, RNF13, FLII, CNTD1, SYT7, BICDL1, MON1A, MBLAC1, MED27, HMCES, DLAT, ASPG, TRAPPC10, GNPTAB, ZNF175, RUFY1, PRSS2, SCARF2, SH3TC1, NUP43, ZNF569, SHTN1, POLR2J, RFTN1,
SEPTIN7, PIP5K1B, ZDHHC24, PLSCR4, PIGT, GRIN2B, ZNF581, HEPH, PRLHR, IFT56, SASH1, DZANK1, SLC2A12, ARMC7, ZNF200, EPHA10, SORBS1, MAFF, BUD13, CDKN1B, ATAD3C, OSCAR, ACKR2, EIF1, GOSR1,
CTU1, CTR9, IL12B, FIGN, RGS22, DNASE1, SHC2, KCNG1, NEDD9, PTPN2, FHL5, USP49, GPR158, CDC42BPB, SPTLC1, APOH, MMAB, ITM2A, CDK5, ZNF468, TMEM69, ATPAF1, LRRC42, MYBPHL, AFMID,
KCNJ11, NR1I3, B3GALT4, C18orf32, WDR43, CPA1, FKSG54, C5orf34, PDE4A, TPM4, RTN3, TMUB2, CACNB2, HBP1, PMM1, GPN3, GNG7, IL21, SCRN1, GDF15, JADE1, SLC12A7, NMNAT1, SLC44A1, BCL7A,
DPM3, LAMB4, KRTAP10-6, OR4D9, COA1, FKBP9, MYOM3, NDUFV3, SERINC5, DYNLT2B, ROM1, H3C15, ERBB2, YEATS4, TTC24, HMGXB3, SEZ6L2, TBC1D9B, AKAP17A, ZNF511, B2M, PRDM1, IER3, ANKRD24, EFHB,
HSBP1L1, RTKN, IFITM1, UGDH, GDAP1, GSPT1, RAB10, PYGO1, CHRDL2, LRCH1, SMIM26, IKZF4, SLC22A31, KLHDC9, SLC2A3, NCAN, MLIP, CD47, RPL11, TASP1, RBBP6, FKBP11, ISCU, MSH2, STOM,
CAPRIN2, ARHGAP4, LYRM7, CCNB3, HECTD3, PSMD13, BUB1B, NCSTN, ALAD, CLPTM1L, KITLG, SLC3A1, ZNF114, VDR, CXCL8, IFT70B, ZNF142, RABIF, SHANK2, FHL3, TBXAS1, RPL37A, FES, NECAB3, MAJIN,
BMPR1A, PEBP1, SPEG, PCMT1, P2RY11, ZNF321P, TMEM63B, PITPNB, NDUFS2, PSMD5, HMGCL, LEPROT, PGM2, CDC16, DGKZ, TMEM17, NRBP1, RPL22L1, DERA, COX8A, POLR2I, WNT5A, SF3B5, H4C1, SETD6,
SLC35B1, ADCY7, COPB1, MKNK1, KIF17, ANKRD17, AK6, RNF4, RPL10A, CIB1, ATP13A3, KLHL14, RAB33B, ARID2, CNTN2, ORM2, HSPA8, RFFL, MAK16, CHRNA5, TMC4, FDPS, NSMCE2, MYO15A, TMTC1,
PREX1, TMIGD1, RBM34, E2F3, STARD5, WTAP, IDH3G, LPAR1, NUP37, LTBP4, KATNIP, DAOA, NDUFS4, GUCD1, MEX3B, SNRPA, AGO3, DPM1, MRPS5, DNASE1L2, KCNQ2, ACTG1, GNA13, GREB1, SPPL2B,
RNF145, ZNF25, STRN4, MCF2L2, KIF26A, ZXDC, CIAO3, EXO5, AQP5, BLNK, ATP6V1B2, HS3ST3B1, PDPN, ZBTB11, MAP1S, ARSD, CPXM1, CIRBP, EXOSC3, ACTR1A, SP3, TRIM37, HMGCS1, SAMD12, TMEM185B,
CAPN10, SP110, KCNRG, RBM5, COQ5, PCSK1N, B3GNT9, DDX41, SHOC1, AKAP7, PLEKHN1, PFDN1, IFFO1, ZNF768, ANGEL1, TRDMT1, ARL3, SON, ATF7-NPFF, ACLY, CCNDBP1, NETO2, TIPRL, RBBP5, ZMYM3,
IFRD1, SNW1, SSH1, H1-2, DAPK3, SMIM12, MAPK13, KTI12, PRKCSH, RAP1GDS1, OLIG2, SPAG7, E2F2, FBRS, IKZF5, HK3, CLNS1A, PRKD2, LANCL1, TP53TG5, TAF7, ZNF800, CHCHD3, CKLF-CMTM1, DHRS11,
PAK1IP1, ADAMTS10, NEK11, ZNF213, PRKAA2, FOXK2, CD244, USP7, RFC3, ADCK5, TARS2, IFIT5, MYO1F, NUP188, ASB7, NCOA7, CHLSN, HLA-DMA, DST, ZNF620, GOLPH3, CNOT11, VSIG10L, ZNF100, DHDDS,
RPS7, INTS9, AATF, ZNF284, PEX11B, AP2A1, CNGA1, FAM120C, ANP32B, GMPPA, ATG14, PNOC, COA4, MED10, POU6F1, USF3, ACE2, PLPP1, HSF1, FNIP2, ALKBH2, TMEM18, HELB, ZCRB1, GPI,
LMAN2, C1orf167, PPP2R1A, B4GALT3, ZCCHC17, ZNF20, VWDE, EBF4, PHLDA3, TRAF7, ZMYM1, FMC1, RELT, TMED9, SIPA1L1, ARAP1, ZNF860, FERMT3, RPSA, SEC22B, EPB42, MRPL45, AP2B1, CBY1, NINJ1,
MIXL1, NUFIP1, TNFRSF10B, CFI, SPOP, TTLL9, SLC36A4, FLCN, ZFAND2A, RPL26, LHX4, GABPB1, TRAPPC2L, H2BC21, PRKDC, KNL1, ZC3H10, DCAF7, ZBTB18, PSPC1, PLRG1, PNCK, VAMP8, RBM27, NUSAP1,
SSPOP, RYK, KLC2, CTDSP2, SLC9A1, CPE, CWC15, RANGRF, CITED4, BCAR1, STAR, LIMS2, SMYD5, USP8, FAM221A, NCAM2, DENND1B, DRC11, ELP4, SLC7A11, UNC119, CKLF, CNTLN, MRPS25, MTIF2,
TOLLIP, PURG, CLTB, AGPAT3, COX20, CEP85, ARL6IP6, FBXW7, SPOUT1, PIEZO2, NDUFA2, ADGRE3, ZSCAN20, AEN, TSLIG2, ANO2, RFX8, RALBP1, HEG1, TBC1D2B, MGST2, RPS8, ZNF775, AHSG, CCT5,
SERINC3, ITFG1, KIF5A, ZSWIM5, CYBC1, ZNF782, NEK8, ZNF394, CD99L2, SELP, NPPB, CDK10, MAVS, PLA2G6, ATP11B, IL15, TDRD9, OGDH, C21orf91, PLEC, NDUFV1, PPP6C, NPHP4, METTL13, PDK3,
TNS3, TAP2, MRC2, E2F6, NDUFV2, EDEM1, AP1G2, MTERF1, BZW2, YIPF6, SLC25A13, SKIC8, NSRP1, DEAF1, STRAP, PRLR, TMTC2, LILRA4, ADM, POLI, FOXC2, CDC23, PLCG2, ZDHHC16, NT5DC4,
ALG14, MAOA, SLC25A35, EP400, FAM120B, ZFYVE16, ABCA5, CLPTM1, POM121L2, IL24, PPP2R3B, DPY19L3, DHDH, FXYD2, SLC22A11, ARL15, OXR1, NTSR2, ZNF430, MSI2, ZFYVE28, MORN1, PIP5K1A, PLCD1, ZFPL1,
PCED1A, NSD1, BSN, PRKRIP1, VMP1, SNX27, NDC80, CHMP1A, ANKRD40CL, ASPM, SPMIP8, PHOSPHO1, ATP8B3, FXR1, ACBD6, LMF2, MEPCE, COP1, KIF21A, DENND1A, ZSWIM1, DEDD, NCR3LG1, GSAP, MAT2A,
DLEU1, SLC45A1, EML2, CRYBB2, CYTH1, BNIP1, RNPS1, ZC3H8, SH2D5, ROBO3, BAIAP2, RGL3, TRERF1, VPS33A, L3MBTL3, FGF11, LSM7, NUMA1, WDR18, TBC1D31, WDR45B, VAMP1, NIPBL, PTPN18, STK3,
KLHL22, SMARCE1, ASAP3, GAK, CLCA1, PTPRB, RPL8, EFNA1, RND2, MACROD2, AGMAT, ADAM15, ACTN4, UQCC5, RLIM, DNAJB9, NT5C3B, ZKSCAN4, MGA, TMEM126A, DUT, CARD9, SEMA3G, LETM2, PROSER2,
UBE2C, THEM4, SRFBP1, CAMP, HACD3, MS4A14, EPB41, MET, TRPV6, CAPN9, FLVCR2, BRCA1, WDR53, KIF5B, C16orf46, CKMT2, ARB2A, CDC34, G3BP1, MAP2K7, FAXDC2, PITPNA, CGRRF1, DNAJB13, REXO4,
RPS2, ATP2C1, COX10, MYBBP1A, OR56A3, HARS2, MGAT1, NCDN, UTP18, TNS1, ONECUT1, ANAPC5, SCFD1, DUSP21, TRAPPC14, MYL12B, FGFR1OP2, RAD23B, SMIM31, ELP2, POLK, FHL2, SEPTIN1, AHCYL2, CAGE1,
CACHD1, FASTKD3, THSD4, TMEM51, METTL9, FAM53B, TMOD2, BTN3A2, CCL4, GDF5, TINAGL1, FEN1, ZNF256, SLC39A10, JAKMIP2, CELA2B, GBP2, COTL1, NEUROG1, RCC1, VGLL2, MEIOB, SLAMF7, MVP, SOAT1,
PFKFB4, CEP152, NAF1, RASL11A, OR2A5, UQCR11, FGA, CCDC74A, ZNF69, KLHL35, RICTOR, ATP1A2, ACSM1, MARCHF1, CACNA1A, ZNF41, CYP3A5, UGT2B4, CASP2, ZNF75A, CCR6, OLA1, FGD6, ABHD5, MAGOHB,
GRIP1, PGLS, TIMM8A, SACK1G, RNF175, NRBP2, ZDHHC9, VNN2, MYO18A, ICAM4, NDUFS6, TRIP12, CDKN2AIP, INTS14, PTDSS1, TMEM72, HMGN2, IPCEF1, USP10, ANKRD13A, TM6SF1, CHL1, NEK2, SYTL2, ZBED5,
PHAF1, ZNF24, FBP1, CLPX, AZGP1, OLFML2B, PMEL, CLTA, KIF14, BTF3, SULT1B1, HNRNPF, TCP11, ZNF655, NDUFB4, PCBP1, SLC39A3, SIN3A, SLC66A2, TBL1XR1, MAPK1IP1L, NKTR, EGLN2, IVD, PTPRA,
AIFM1, REST, ARFIP2, FUT6, PPP1R3E, C12orf42, SRP54, SCN9A, TBC1D1, SLC40A1, TAF1C, CTSD, TNFRSF10D, ITPR3, LDLR, USH1C, IFT25, SLCO1A2, PLEKHG5, MED17, ZNF77, STMN3, TUBB2A, LRIG1, IL17RA,
RANBP10, QPCT, TMEM184B, SLC60A1, CSRNP2, E2F7, MYBPC1, PTAR1, MTMR4, LSM6, FAM124B, GGT1, SYTL4, ARSJ, MSL2, RBFOX3, SDC4, CASS4, PCNX3, SDC2, COMT, IFNA2, SERPINA1, USP42, TSR2,
LGR6, NQO1, NEDD8-MDP1, ZNF410, ORC2, TSPYL1, BCAN, WDR82, NPAT, FILIP1L, SH3BGRL3, DHCR7, RPS6KA5, CSNK1D, GPX2, FBXO7, ATG12, RAP1GAP, POMGNT2, MIB2, SIGLEC8, TYK2, GFOD2, DUSP1, NFX1,
GPR19, GIPR, DCLRE1B, HMGN5, COX7A1, IFI27L2, DCTN6, INCENP, METTL18, CCND2, RAD54L, CRLS1, SHMT2, CRK, NEURL4, TNS2, PPCS, NDUFA11, CCDC57, ASAP1, HSD11B1L, TXN2, OAZ3, GEMIN2, TRIM58,
CDCA2, LMLN, CNBD2, CLEC2L, UBL7, CDK13, CYP4B1, USP31, UTS2, ANKRD55, ZNF18, LZTFL1, TIGIT, ANAPC15, CCDC47, THAP3, C9orf85, CASP8, PIK3R2, TIMCC, CALCOCO1, CTBP1, DRAM2, ODC1, SH3GL1,
OSMR, C2orf69, BCAP31, MTUS2, PIEZO1, SLC71A1, SIKE1, CHCT1, L1CAM, C1orf56, NOC2L, EPHA3, SNTB1, JOSD2, ANKRD28, GATA2, CCDC194, IMP4, SPINDOC, LTA4H, KRT2, MBD2, SMARCC2, NOPCHAP1, TRAPPC6A,
CPEB3, RASSF6, AFAP1L2, FRAT2, NXN, SRR, GPAT3, VNN3P, PPP1R1B, TAP1, ATXN7L1, MCEE, NEK6, C8orf88, PLEKHO2, CPQ, NDUFB3, NAPRT, APOA1, MED23, CCDC61, MAP4K1, ARHGDIA, CYRIB, ACSL1,
ATP7B, CBLIF, CNOT6L, SHROOM1, TRAF3, UBE2E3, RSPH3, KRT7, HCLS1, TYW5, CD151, FBXL3, TAX1BP1, NRP1, PNRC2, ARVCF, ATP5MK, ZNF148, MEGF8, TUT1, MPC1, UBR5, TBCCD1, PPM1J, DIP2C-AS1,
CEP20, TUBA1B, MYO18B, FAM193A, SEC14L4, PTCD1, TWF1, CD86, MTPAP, USP9X, ITPKB, XXYLT1, SLC35A1, FBXO38, IPO4, COPS6, STC2, ANKRD6, ECI1, BAG6, LUC7L, ALG6, ZNF365, SLC20A2, POLR2B,
RIOX2, NREP, TAPBPL, EPHA5, LRRC69, CES2, DLGAP5, USP3, SNX31, CYP4F12, ATF7, SPTAN1, WRAP53, FADS2, P2RY1, CSNK1G3, CA8, FRMD3, SDCBP, GJB1, CTDSPL, RNF32, RBM23, USP37, AKR1B1,
ZBTB7A, APC2, AP4B1, CYP2B6, KLHL17, RAB11FIP2, PDK1, TRIM9, SP7, PRTN3, MRPL46, WDFY4, EXTL3, AIFM2, EDIL3, HMMR, LHCGR, ARHGEF39, PYCARD, FBXW5, AK2, OSBPL2, CDHR2, MRPL28, CFAP97,
MRPS28, PRKG2, ZNF713, XPA, MTMR2, ZNF516, RBM4, HELZ, DGKA, CTCF, MTCP1, SDHC, PIGO, ADAMTS19, TECR, OTUB1, KLHL6, JUN, SCAMP5, BPTF, DND1, IL13, TCF3, ADAM9, MAPKAPK3,
KPNA6, PI4K2B, DLK2, CCT8, PECR, DIRAS1, FMNL2, GNG12, GPATCH2L, FAM168A, METTL21A, RAB11FIP3, XYLT2, TRIM69, CBX8, RALGDS, PSIP1, SCARA3, FBXO5, POLR1F, NEK9, GAREM1, UBE2Q2, UHRF1, PXDC1,
ACADL, MBD3L1, PTCH1, HERC4, EIF3J, CCR5, SPMIP6, SCAP, CAMLG, NELFA, ZGRF1, SLC2A4, FCGR1BP, HMX3, SMARCA4, NMNAT3, ZBTB7C, TRIM29, ATXN7L3B, RPL10, POLR2F, PPP1R13B, TFAP4, CETN3, SHC4,
TNC, EXOC4, SLC35A5, SYN1, PGR, DHRS13, CDKN2D, STARD10, L3MBTL1, ACSS1, SLC23A1, SLC22A3, WDFY2, RNF113A, RPS21, EYA4, RMND5B, ARPC3, JARID2, IFT20, ATP6V0A2, TBX6, SMPD3, DIS3L, CCDC175,
TMEM164, TARBP1, IL33R, KRT81, LCMT1, PDIK1L, MKRN3, CEACAM3, CYP24A1, PHOSPHO2, CARD19, CNPY2, MAP3K7CL, TMEM120A, TACO1, KCNN3, RFXAP, PITPNC1, ARHGAP32, PARPBP, LMTK1, ZHX1, ASRGL1, ACSL5, COIL,
SLC7A6OS, PSENEN, SEMA4A, SUPT6H, CPNE1, QARS1, TRIM10, TBATA, B3GAT1, PHF20L1, PSMG4, FIP1L1, GTPBP3, TAS1R3, EIF3M, MROH7, TLCD3A, ERMP1, PARP6, SLC25A37, TRPV1, P2RY6, IL12A, MFN2, SCD,
KLC1, ATP5PF, AIRIM, GFI1, MYCBP, TTF2, GNE, SARAF, NPRL3, EYA3, ZFPM2, AMOTL2, NRN1, IGFBP2, BAX, ARID5B, CCDC86, C6orf120, B4GAT1, HOXA13, ACOX2, CFAP161, KPTN, CD37, RAB2B,
SLC29A2, TTC23, EN1, G3BP2, ZNF169, FARS2, SLC27A1, DNAJC6, BORA, BID, MTMR3, HOXD11, SH3RF2, SLC25A38, LASP1, HSPA9, FAM174C, TMEM205, RPAP1, ZDHHC2, GP6, CORO2A, AP2S1, POLDIP3, C2orf15,
NLRC4, WSCD1, POC1B, PIGP, CFAP61, PPP1R27, RAB44, CKS2, UNC5C, RIC8B, NEIL1, RAB18, PAOX, KLF15, CTDSP1, PAGR1, INTS2, KPNA3, ATG16L1, IL40, SCAND3, RNASE11, ALKBH1, ETS2, ARHGAP24,
ATXN2L, COMMD6, RXRA, SEMA6B, CCT6A, CARD10, CD276, CLK3, ZNF671, TMCO4, CEP290, ABCG1, TMEM68, SEPTIN11, ZNF302, POGLUT2, LRRC28, TEFM, PRR15, GPNMB, SMPD4, ZNF561, ZC3H4, SYCP2, XPOT,
RAB42, H2AC20, MCAT, MTO1, PQBP1, SERAC1, ARHGEF37, MYZAP, TFE3, TJP1, HSD3B7, UBP1, NAB2, MRPS22, SLPI, TESPA1, MRPS12, FBXO42, CCS, TMEM223, DOCK3, PPA1, KCNH4, RETNLB, PRPF40B,
RBM12, ZDHHC1, ZNF79, PTPN1, CELSR2, TFCP2, RRP15, ESR1, CCDC186, RNF180, PDCD7, IRF3, ZNF92, JKAMP, SUMF1, FBXL12, AQP7, SLC6A6, POLR2H, ATXN2, FOXO4, LY6G5C, KIAA0930, GOLGA8A, OXCT1,
SCAMP1, GTF2B, ZNF695, PPP1R15A, SPATC1L, RWDD3, AQR, EFHD2, GAL3ST4, ATXN1, EOLA2, VARS2, PDGFC, TMEM135, CLEC12B, RPA3, BRK1, BCL6B, HP1BP3, NBPF12, RPL22, JTB, CXCL16, STAG3, RPS25,
CRTC3, HTATSF1, SLC13A3, MR1, NDUFS5, CARNMT1, CCNL2, STUB1, RBM6, ZNF613, NFKBIB, RAB4A, WDR41, RLIG1, ANPEP, LRRC37A3, HEBP2, GCK, RPS6KB2, CASD1, POLG, CCAR1, RANBP6, EMP1, ATP6V0D1,
MMACHC, UBE3A, GALNT11, DEF6, BCL10, CHRNB4, LSM14B, POU2F1, BOLA3, TRMT61A, GPR149, NAP1L4, THOC3, PLAAT3, POP1, NR2F6, LLGL1, C7orf57, AP3B1, POLD4, PANK4, GLI3, ZFPM1, ITGAV, PSMD2,
IGHMBP2, ETFRF1, CAPNS1, TSR1, RCSD1, BRDT, TRIP11, ARHGEF7, FARSA, HILPDA, PCOLCE2, SND1, RPL36A, CHMP4C, ACER2, ZNF14, GSDME, CRYZ, HSPD1, SLC9D1, FHIT, MYO7A, LTBR, NSMCE3, RHCG,
S100A9, MAP7, NUMB, DNAI2, DNAI3, FGFR3, HSPB6, NFATC2, ERAP1, TCF25, ISG20, ERI2, EFL1, PLA2G4C, OAZ1, TTC29, MFSD6, DBR1, TAF10, COX5B, TRMU, ZYG11A, KCNJ5-AS1, DUSP6, ADAMTS20,
UNC13B, WDR87, PCIF1, AMZ2, PCNP, FAIM, SMG5, PGAP2, SEC31B, CCL3L1, SNCA, SH2D3C, RSPO2, TMEM54, RNF5, MPZL2, TOM1L2, KLHL27, ZNF488, P2RX1, CD63, PCBD1, TRIM62, ZSWIM9, KMT5A,
SRXN1, TMEM39A, KIT, ATP1B1, RGL2, CCNT2, TRAJ11, PLK4, TIMM10B, RNF170, RPS10, ARHGAP6, HERPUD1, ST7L, VGLL4, PSMG2, EXOC3L2, YAE1, MEMO1, LIN7C, ST6GALNAC4, PLXND1, RALA, DZIP3, TMEM82,
ZNF180, PUM2, CHIT1, ABCC10, DTHD1, TGDS, ANKRD13D, TSPAN1, PTX3, INAFM1, CCDC181, PKIB, GGNBP2, ORAI3, PTPN22, MAGOH, MCRIP1, TMEM37, HTN1, KDM4B, ZNF121, ZNF608, TMEM179B, NDUFC1, HOMEZ,
SEMA4G, PIN1, ANKRD36, ADA, ADGRB2, ADD3, SERPINE2, IFT52, TSC22D4, PINK1, AGXT2, SETDB2, RNF227, GAMT, DUSP16, DYNLRB1, FANCI, SPRY2, SRSF3, NUDCD3, LRRC46, SLC9A5, ERI3, GREM1, AMER1,
CXorf58, NHLRC3, CDC25A, SLC6A13, SNX15, ZNF286A, DHRS12, WAPL, DPF3, ZBTB46, IARS1, GOLGA1, UBE4A, MLYCD, PI4KA, DYNLT5, HNF1A, SERPINF2, IRF8, SLC25A27, PPP6R2, TAF2, AP1AR, TEF, RPTOR
